Organism: Homo sapiens
Source: Harmonizome dataset Pathway Commons Protein-Protein Interactions
Set type: interacting protein
Association: protein-protein associations from low-throughput or high-throughput protein-protein interaction data
Measurement: association by data aggregation

Genes (112):
PLD2, GAB1, POLA1, PIK3R5, RAE1, GSK3A, NUP62, NUP214, UBC, POLR3B, ATE1, BRAF, PIK3CB, SART1, COPS6, SPHK1, PIK3CD, NUP42, CHM, RASAL2, IKBKG, PLD1, POLR3A, AGGF1, POLR3H,
MAGED4, MYH3, STAT2, PEBP1, RBM8A, NUP93, ERBB3, POLA2, NF1, CS, MIOS, KPNB1, WDR26, ARMC8, NUP98, GAB2, WDR59, PLA2G4A, KPNA2, GAB3, DDX19B, PIK3CG, ARAF, SHC2, RAF1,
PLCG2, RASA4, SHC1, WDR24, EGFR, PABIR2, ERBB2, SPHK2, SF3A1, UFD1, SOS2, WDR75, BCL6, STAT1, DAB2IP, TJP2, MYCBP2, PKM, HSP90B1, ERBB4, FAF1, NUDT3, STAT4, HDAC5, PI4KB,
SHC3, SF3A2, NUP88, STAT5A, STAT5B, SKA2, GIT1, PRKD1, DLAT, COPS8, PRKD2, NUP188, TAF1, GRAP, PRKCA, SEH1L, PRIM1, POLR3E, STAT6, PRIM2, TJP1, SOS1, PIK3C3, SMU1, RASA2,
STAT3, SF3A3, PLCG1, PEBP4, PIK3CA, MAP1B, PIK3C2B, RASA4B, RASA1, VAMP2, MPST, PIK3C2A

Set: PRKD3
protein kinase D3. This gene belongs to the multigene protein kinase D family of serine/threonine kinases, which bind diacylglycerol and phorbol esters. Members of this family are characterized by an N-terminal regulatory domain comprised of a tandem repeat of cysteine-rich zinc-finger motifs and a pleckstrin domain. The C-terminal region contains the catalytic domain and is distantly related to calcium-regulated kinases. Catalytic activity of this enzyme promotes its nuclear localization. This protein has been implicated in a variety of functions including negative regulation of human airway epithelial barrier formation, growth regulation of breast and prostate cancer cells, and vesicle trafficking. [provided by RefSeq, Jan 2015] (NCBI Entrez Gene Database, 23683)
Link: http://www.ncbi.nlm.nih.gov/gene/23683
